Apert syndrome
Homo sapiens, Enrichr library Rare Diseases GeneRIF Gene Lists

Set type: genes associated with a disease
Resource: https://www.ncbi.nlm.nih.gov/gene/about-generif

Genes (27):
RUNX2, FOSL1, ERBB2, ITGA5, MEGF8, WIF1, FGFR2, TCF12, GCK, COL3A1, CYP26B1, FGF2, FGF10, RAB23, GLI3, PTPN11, FGFR1, COL1A1, FGF9, SP7, POLR1F, ALPL, BMP2, FGFR3, TWIST1,
BGLAP, CBL
